hsa-miR-3662
Homo sapiens, Harmonizome dataset TargetScan Predicted Nonconserved microRNA Targets

Link: http://www.targetscan.org/cgi-bin/targetscan/vert_70/targetscan.cgi?mirg=hsa-miR-3662
Set type: microRNA
Association: target gene-microRNA associations predicted using nonconserved miRNA seed sequences
Measurement: association by computational motif search

Genes (1237):
VPS13A, PDSS1, ZBTB7C, LOC400736, IFT70A, MARK1, ALDH3A2, MND1, DCK, BCL2L15, RHBDD1, GRIA4, THEMIS2, MSR1, SSB, VWA8, TAF7L, SCN11A, POU1F1, PRAMEF14, ADAMDEC1, NAA25, CTAGE1, IL22, GPR18,
HEATR5A, EFCAB7, CLP1, PDCD7, MGST3, WDR70, FAM120B, DCAF8L1, PIK3C2G, RPP14, KCNH5, EIF3E, GRIK2, SOX30, KRTAP9-3, MYOZ2, ELMOD1, SAXO2, CENPE, TMC1, PRAMEF1, PRAMEF2, RASSF8, VSX1, MTNAP1,
MRO, LGR4, ADAT2, TASOR2, TRIM43, ERLIN2, RFTN2, TPM1, USP53, SLC9C2, SLC30A4, ZNF43, DPYS, TCP1, ZNF107, EP400, UGT1A8, UGT1A9, UGT1A4, UGT1A5, UGT1A6, UGT1A7, UGT1A1, UGT1A3, THAP9,
CPXCR1, NETO1, PDE6C, RBBP6, KLRC1, KLRC2, TMPRSS11B, FRG2, CFHR1, NTRK2, CMKLR2, C1orf210, PEX7, IFIT1, ARL5A, AKR1D1, TMEM200A, TIMM21, PPP2CB, EOGT, ZNF680, SNAPIN, UGT1A10, FRG2C, ZNF227,
GPR34, CFH, ZNF302, PPP3CA, FKBP1A, GLT8D2, CEP43, TRIM6, FERMT2, KBTBD8, ZC3H12D, C1QBP, SPEF2, MTCP1, BCO1, SLC52A3, TMEM69, ITM2B, JAKMIP2, ZBP1, GABRB3, ZC3H13, DNAJB14, DYNC1LI1, PRKACB,
EDNRB, FBXO38, TBK1, CMTM6, FCN3, ZNF677, ECM2, OMA1, ABCA10, ABCA12, CGGBP1, USP32, KCNJ16, ZC3H8, GALNT11, SYTL2, FCAR, ADAM20, ALG11, CSTF2, FLNB, JAM2, ZNF619, BMERB1, EYA1,
UPP2, FBN2, ENSA, MKX, EBNA1BP2, ZNF181, NAGS, TLX1, IFI44L, DYNC1H1, MBLAC2, GAN, CCDC88A, NUSAP1, DDX19A, VMA21, UGT2A2, LRIT2, MEX3B, GZMK, NAA35, NAV1, GUCY1A1, ZMPSTE24, MCMDC2,
UGT2A1, UBE2E2, MRPS35, SH3BP2, PCP4L1, HIKESHI, ASB5, FSAF1, NEDD4, ZMYM1, ANO2, CWC22, CC2D1B, NIN, SH3KBP1, PCNP, XRCC4, CRCP, RFPL4B, C8A, PRIM2, BCLAF3, TRIM59, FJX1, RNLS,
C2orf15, EPB41L4B, ACTR10, ARL15, CBLIF, RUFY2, TRIM23, IL1RAP, AK9, LCP2, ANXA1, SASS6, VPS36, LANCL2, LCOR, TRMT10A, PPDPFL, ACADM, PRPF18, EFR3A, BIVM, HFM1, ZNF260, FBXL12, NAPG,
STC1, GPR183, FBXW4, PTGER3, B3GALT2, BAAT, C9orf72, LCORL, ZNF100, KCNJ3, PTGR3, TRPC3, ASPM, PPBP, TRIM36, AKR1C3, SIK3, LCLAT1, ROBO1, C18ORF21, NECAB1, ATP6V1D, RFT1, ABCC5, ENPP6,
CFL2, ZNF326, DOT1L, ZNF92, SLC35D1, PCDHB12, CERT1, HLA-DRA, ANLN, PLCB1, STK26, CDKN2A, STPG2, HNRNPLL, FAM133B, CDC42BPA, NDN, KL, CLEC6A, CFAP300, TBC1D32, SEMA4B, ADGRG2, DARS2, SRD5A1,
MPHOSPH6, CATSPERE, SUPT4H1, TTC14, FBXO43, MRPL11, NRIP1, PKIB, CCL16, XG, PCDHGA4, RPS20, ERCC4, OXA1L, ATAD2, TRIM43B, SUPT20H, ENDOV, PREPL, BMX, NFATC2IP, MYL12A, ABHD2, DBX2, C18orf54,
ZBTB1, FGF14, GALNT12, REEP3, RALA, RAB28, HNRNPUL1, SGIP1, SNX10, MUM1, CENPK, STAP1, TP53INP1, RASSF9, CAP2, ACTR2, ZNF347, INSIG1, MCOLN1, AOX1, SAV1, FRA10AC1, SIRT4, HEXIM1, AQR,
LRRC37B, TEC, LIX1L, RAB12, SEC23A, NECTIN2, ANKRD22, SEM1, RNF212, RBM11, RBM19, C6orf62, HDX, MAP1LC3C, WDR33, TNFRSF19, ZSWIM5, PRRG1, LRRC8C, EEF2K, PI4K2B, SLC12A1, XRN1, ARHGAP12, TTK,
IKBIP, SEPTIN10, KYAT3, SSRP1, CEP120, UBA5, NT5C1B, GSTA2, SCUBE2, BCORL1, PTPN20, SIRPA, GTF2A1L, LIN7C, PCDH15, DSC2, CNOT4, PGK2, ITSN2, TMED9, C9orf163, PRKD3, NAA20, UBQLN2, LRRC40,
KCNC1, RUFY1, PSPC1, DISC1, GABPB1, POTEE, CYP20A1, TFDP1, PSMA8, SMIM43, UBR1, PPP1R3B, KRT40, CLN8, RARRES1, CD226, AMPD3, CD36, FAT4, NR2F2, MAP2K1, TMEM14EP, COPG2, HAUS2, PSIP1,
VAMP7, GIMAP1, HECTD2, AKR1C1, MANSC4, SLC16A7, LYVE1, PSMC2, TMF1, MFF, AKR1C2, SEPTIN14, SCCPDH, RNF213, MED28, ZCCHC7, SPOCK3, YTHDC2, WIPI2, AKAP5, ZNF90, IL36G, AZI2, NARS1, MIER1,
PXDNL, TMEM9B, TNFSF13B, ISOC1, INO80D, FPGT, LZTS1, CEP57L1, PPM1A, GCFC2, GDF6, STON1-GTF2A1L, ZNF689, GSTT1, RTL8B, LAMA1, ARMC9, JADE1, DPP4, ESCO2, HEY1, BCCIP, CCDC174, RADX, SAMSN1,
CLMN, TSPAN15, QPCT, DEFB132, TRIM5, SLC35D4, GSTA1, EPHA3, DCTN5, ITGB5, FGG, MAP3K20, ZNF273, CFAP44, CCL18, NSD3, TMEFF1, ARG1, TMED2, HNRNPF, WDR44, DDHD1, SERPINB13, CMC1, ZNF3,
ZNF136, PWWP2A, UNC79, MANEA, NIPSNAP2, FEZF1, LYSMD3, BOLL, TMEM182, PTGDR, TBCB, EXOSC3, C5AR2, POTEF, TICAM2, ISX, MSANTD2, TMSB15A, MMRN1, PSRC1, KRTAP4-9, VEGFC, SSH2, SENP7, GOPC,
SCN8A, GYS2, RNF138, C1D, MSANTD3-TMEFF1, SGTB, KCNE2, MDFIC, CAT, MID1, NCBP2, HIF1A, RALGAPA1, MCM4, ZNF816, CNTNAP3B, RUNDC3B, FOXA1, SYDE2, MAGEA8, NXPH1, SMAP1, PRPF39, LRRC8D, ENAM,
CFHR2, SMOC1, HSP90AB1, ZIC3, RANBP1, CCNT2, SPDYA, THOC2, THOC6, TMED7-TICAM2, PTS, ARPC5, OOSP2, ATF7IP, LOC100507462, ASIC2, METTL4, WNT16, ASB8, USP48, USP44, FAM47A, AK5, EIF4E, GBP7,
GBP6, CHST4, CCDC170, GOLGA8B, COBLL1, TC2N, PPA2, GPHA2, LHX8, SYNPO2, ANKRD50, GLRB, SPTY2D1, ZNF333, IL15, SSR1, AGGF1, GOLGA6C, C5orf24, ACRV1, ZNF367, APPL1, FAM47C, LIMS1, PRR5L,
ARMCX3, RHBDF2, SULT1C2, GEMIN8, CPOX, DNAH5, RHOA, ELMOD2, LYPLA1, NRXN3, PGBD2, CX3CR1, DZIP1L, OR12D3, CCT7, LILRB2, RAP2B, SPICE1, MED7, CRB1, RHOQ, RAI2, ZBTB6, OBI1, VPS41,
ISCA2, C17orf67, ZBTB14, CRLF3, NXPE1, RB1CC1, RUNX2, PRR16, CNTN3, MBIP, KAT6B, PDCD6IP, PRELID3B, JADE3, CLDN16, ZNF528, PDE4B, CIP2A, GOLGA8A, CFAP20DC, PHF20, GFM2, CRISPLD1, CAPZA2, MAPK6,
RAB5A, C2CD4A, SLAIN1, CDK11A, ITM2A, DNAJC14, KLHL4, KLHL1, SLC13A1, DFFB, GNG4, CYBB, RIOX2, TFDP3, CD86, STRADB, ANGPTL1, HMBOX1, ERAP1, EGLN3, ZNF649, SNX19, STK32B, ADAMTS14, RRM2B,
VKORC1L1, SLC2A10, ZBTB24, CFLAR, DDX20, TTLL7, ATF1, ZNF793, SLC26A11, LZTFL1, SLC20A2, CDC40, SLC16A6, ZBTB42, LIMA1, ZNF461, RPAP3, IKBKB, LRRTM4, FBXL2, TREM1, YES1, HRH4, SRSF2, TANC1,
CPED1, ZDHHC11, ZDBF2, RTCA, NAMPT, DMP1, SCYL2, PPIL4, CBFB, TIFA, CREBZF, ERCC6L2, CNGA1, FBXO22, MFSD8, MASP2, TMPRSS2, SLC2A2, STMN1, OR51E1, ADGRG6, FAM185A, PANK2, ITGAV, PRKAR2B,
ASTN2, AGPS, NSD2, ZNF519, RICTOR, ZNF420, TNNI3K, H4C8, MAMDC2, AMIGO2, SEH1L, GAB3, ZSCAN9, ABCG1, KCNK1, DACT1, PTPRZ1, JPH1, TANK, LAMP2, DENR, TMEM87A, LYPD6, SORD, DHTKD1,
FAM161A, TXNDC17, ANK3, SPTSSA, RTP4, CEP126, DR1, QRSL1, FAM216B, TUSC3, FAM89A, RPS6KA6, TNFRSF9, AMD1, SNTB2, ARHGAP11A, ALS2, TIAM2, CCDC62, CCNB3, DEGS1, ZNF468, FILIP1L, CYTIP, CD1E,
CELF2, HEATR3, USP28, NUAK1, ZCCHC4, HLCS, THUMPD3, CDC7, PLCXD1, PTPRS, ZNF280D, MAX, CTH, CUL2, MTMR6, PPIL3, TMEM38B, IDS, RBM41, C21orf91, SLC41A2, IQGAP3, ZBTB20, CLVS1, STRN3,
CD70, THBS4, TMEM192, FPGT-TNNI3K, LSM3, FKBP5, YAP1, RAG1, NOM1, SLC7A11, BTG1, PCDH20, RDM1, LSAMP, PXYLP1, FSD1L, HNRNPA0, AFF2, DMRT1, HS6ST3, FGA, ABCB5, SAMD5, GLO1, PHF3,
SERPINA5, CDY1, HESX1, PROSER2, BRWD3, PRAMEF19, ZNF782, PABPC4L, RAD51B, UBQLN1, CTNNA2, DMD, RNF19A, LOC391003, ITPRID2, AK4, ARMH4, RAD1, MSL3, TMPRSS15, GNB5, PLS3, PRDX3, NPR3, DZIP3,
ST8SIA6, FGF5, EXOC8, INTS6, BMP3, IL6ST, WWTR1, WSB2, PLAG1, HPGD, EEF1E1, ARSG, IARS1, ARL17A, COA1, CDY1B, DSG3, ZNF808, COLGALT1, PDLIM4, SCOC, CTHRC1, LRRC8B, NAB1, ZNF507,
MED21, MLLT11, RPL22L1, CFHR3, CCDC144A, PCDHB10, PCDHB16, WASL, HMCN1, ARGLU1, CALCB, ULBP2, CDK1, ZNF28, SLC12A8, CHEK1, PPP1CC, FGFBP3, MPDZ, BAALC, ANO6, ADD3, FMO1, OR51E2, SEC62,
RNF144B, GPX8, FAM13C, ART3, GGA3, EVI2A, PHAX, IFT56, SLC38A1, SLC38A9, PTPN22, SAMD8, KLK4, CNTD1, SFRP2, RNF128, DENND1B, RBAK, MAPK9, KCNT2, XK, BCL2L2, CAMTA1, POLR3F, MAT2B,
CAMKMT, CNPY1, CSNK1G3, RAB39A, NAP1L5, RAD21, TMX1, CD8B, SREK1IP1, DSEL, FAM117B, TTF2, PPP1R12A, STAG3L4, RIGI, RP1, LANCL1, DCAF17, NOLC1, KRTAP4-7, ZNF567, ZNF765, SCAI, GAP43, TP53TG3,
GPR107, CRP, RAB21, USP51, PTGER2, EPS8, ANKRD17, TP53TG3B, ZBED10P, XKR9, STAU1, CYP2U1, LUC7L3, SLMAP, HMGCR, TRIM35, H1-0, RNF14, HNF4G, RLBP1, FOXD3, LTBP1, ANKIB1, STXBP3, ZNF770,
CCDC126, STK24, APOLD1, ZNF860, DNAL1, ABCB10, SFT2D1, SHROOM4, TRMT9B, CWF19L2, VGLL3, AHCYL1, YPEL5, STAT1, KRABD1, SPPL3, ITGAM, FUBP3, NPY2R, GAGE1, SKA2, ARHGAP40, PCDHAC2, PCDHAC1, MACROH2A2,
NAPEPLD, NAT8, ALG2, FAT2, TMEM33, FCRL1, RBM25, SLC17A8, CFAP65, SPATA9, PCDHA10, PCDHA11, PCDHA12, PCDHA13, RMDN2, MTUS2, ZDHHC23, ODF2, MAMLD1, GART, CHM, SLC6A15, RIMS1, ZNF547, KRT38,
HSD17B11, HDAC9, TRERF1, NSUN6, HILPDA, CALCRL, VCF2, CPE, TIGAR, TRIM22, BAG2, ABCA13, ETS1, CEP170, KCNH1, DPH6, ACADL, DYRK2, FEM1C, MCPH1, GNPNAT1, HEPHL1, ZBTB38, CPB1, SHISA2,
KAT8, CA3, PDE3B, GIMAP2, GUF1, PRY, GFOD1, CABS1, CCNB1, HGF, TMEM245, CELF4, KITLG, MAGEB18, ZBTB2, PATZ1, RELL1, LHCGR, ZMAT3, PIGK, NKRF, WEE2, DNAJC9, FAM153B, PRY2,
PCDHA2, PCDHA3, PCDHA1, PCDHA6, PCDHA7, PCDHA4, PCDHA5, PCDHA8, PCDHA9, SLC25A16, PRKN, AGL, ERI2, PRSS12, FARP1, FAM162B, PLEKHA5, SMCHD1, NAA30, SLC9A4, ZNF251, C1QTNF9, GNPDA2, ATP2B4, PABPC5,
LIN28B, RBMS3, VSIG1, ASB3, NFASC, FUBP1, CLINT1, HFE, SPTA1, SLITRK2, SNRPD1, PGPEP1, LHX2, CTSS, XIRP2, PLCL1, EED, KIF16B, FBXO48, FOXRED2, SH2D4B, GOLPH3L, TCEA1, ZNF385B, KANK2,
MTHFSD, SLC30A10, CCNC, IL33, TRMT10C, CORIN, PSAT1, TOMM22, ZNF761, PRKAA1, HIPK3, PCGF6, ERLIN1, SFMBT1, ZNF554, FBLN5, TOB1, SIKE1, RAB10, PCDHB3, SEC23B, YOD1, PPIL1, MED29, ALB,
TSHB, AACS, RCOR3, RNF152, POMP, VIT, CD46, TVP23A, SGK1, MEX3D, ICE2, SLC45A2, CLSTN1, GINS4, MYOCD, AFG1L, ADRB1, MCUB, RAD17, C6orf141, HOXA13, BOK, ASXL1, SPART, SLC25A37,
MYH7B, PAH, TLNRD1, CHCHD2, SLC4A7, PMAIP1, MAP4, LRRC19, CXADR, CHI3L2, IL13, DPM1, CD5L, SLC6A16, SAMTOR, CYP8B1, TMEM132B, GULP1, SAP130, GOLT1B, BAG4, FZD3, ACKR4, PAQR3, CASC3,
NHS, NDUFAF4, ARGFX, VPS37A, MED12L, KCTD4, ANGPTL3, GTPBP10, TMEM221, NOCT, MAP3K8, KRTAP4-8, FNDC3A, PBX1, MICAL2, CHD6, PTK2, TRUB1, RNF7, PHEX, RPS6KA5, RAB23, NQO1, ZPBP2, KRTAP4-11,
TRAM2, RPP30, NOL8, TCHH, RAB18, LNX2, MOCS3, SLC46A2, ASF1A, ZCCHC8, ZNF19, VMA22, ME1, KLF10, CTBS, STAM, ACMSD, BBS5, CBLN4, CBLN3, TAB3, CXCL11, DEPTOR, DMXL1, SEMA3A,
TCF20, SH3D19, PHTF2, SEPHS1, ANO5, SHQ1, DUSP4, SATB1, BEND2, TNFRSF11A, GBP4, CEP162
